Set: MP_EXTRAMEDULLARY_HEMATOPOIESIS
Species: Mus musculus
Database: MSigDB 2026.2.Mm, Mammalian Phenotype Ontology
Description: formation and development of blood cells outside the bone marrow, e.g., in the spleen, liver, or lymph nodes
Exact source: MP:0000240

Members (126):
- Ptprc (protein tyrosine phosphatase receptor type C)
- Hmox1 (heme oxygenase 1)
- Slfn14 (schlafen 14)
- Cdkn2b (cyclin dependent kinase inhibitor 2B)
- Smad3 (SMAD family member 3)
- Prkag1 (protein kinase, AMP-activated, gamma 1 non-catalytic subunit)
- Gimap5 (GTPase, IMAP family member 5)
- Mpig6b (megakaryocyte and platelet inhibitory receptor G6b)
- Cebpa (CCAAT/enhancer binding protein alpha)
- Runx2 (runt related transcription factor 2)
- Pstpip2 (proline-serine-threonine phosphatase-interacting protein 2)
- Ifng (interferon gamma)
- Rps9 (ribosomal protein S9)
- Tnfsf11 (tumor necrosis factor (ligand) superfamily, member 11)
- Zfp36 (zinc finger protein 36)
- Sh2b3 (SH2B adaptor protein 3)
- Ppp2r5a (protein phosphatase 2, regulatory subunit B', alpha)
- Neu1 (neuraminidase 1)
- Cebpe (CCAAT/enhancer binding protein epsilon)
- Procr (protein C receptor, endothelial)
- Cdkn2a (cyclin dependent kinase inhibitor 2A)
- Ttc7 (tetratricopeptide repeat domain 7)
- Cbs (cystathionine beta-synthase)
- Cblif (cobalamin binding intrinsic factor)
- Asxl1 (ASXL transcriptional regulator 1)
- Flt3 (FMS-like tyrosine kinase 3)
- Prdx1 (peroxiredoxin 1)
- Fbxo4 (F-box protein 4)
- Dhfr (dihydrofolate reductase)
- Sting1 (stimulator of interferon response cGAMP interactor 1)
- Ptch2 (patched 2)
- Ncor2 (nuclear receptor co-repressor 2)
- Ndfip1 (Nedd4 family interacting protein 1)
- Rela (Rela proto-oncogene, NFKB subunit)
- Arhgef1 (Rho guanine nucleotide exchange factor 1)
- Olah (oleoyl-ACP hydrolase)
- Atp4a (ATPase, H+/K+ exchanging, gastric, alpha polypeptide)
- Slc29a3 (solute carrier family 29 (nucleoside transporters), member 3)
- Zfand2b (zinc finger, AN1 type domain 2B)
- Epb41 (erythrocyte membrane protein band 4.1)
- Relb (Relb proto-oncogene, NFKB subunit)
- Dkc1 (dyskeratosis congenita 1, dyskerin)
- Cebpb (CCAAT/enhancer binding protein beta)
- Mzf1 (myeloid zinc finger 1)
- Ccne1 (cyclin E1)
- Pgm3 (phosphoglucomutase 3)
- B4galt1 (UDP-Gal:betaGlcNAc beta 1,4- galactosyltransferase, polypeptide 1)
- Ctsg (cathepsin G)
- Fam20c (FAM20C, golgi associated secretory pathway kinase)
- Csf1 (colony stimulating factor 1 (macrophage))
- Ly6a (lymphocyte antigen 6 family member A)
- Tal1 (T cell acute lymphocytic leukemia 1)
- Ahr (aryl-hydrocarbon receptor)
- Fen1 (flap structure specific endonuclease 1)
- Jak2 (Janus kinase 2)
- Git2 (GIT ArfGAP 2)
- Zfp36l2 (zinc finger protein 36, C3H type-like 2)
- Cbfa2t3 (CBFA2/RUNX1 translocation partner 3)
- Tcirg1 (T cell, immune regulator 1, ATPase, H+ transporting, lysosomal V0 protein A3)
- Phc1 (polyhomeotic 1)
- Esrra (estrogen related receptor, alpha)
- Krt8 (keratin 8)
- Cbfb (core binding factor beta)
- Sharpin (SHANK-associated RH domain interacting protein)
- Rbl1 (RB transcriptional corepressor like 1)
- Tmprss6 (transmembrane serine protease 6)
- Prkab1 (protein kinase, AMP-activated, beta 1 non-catalytic subunit)
- Nckap1l (NCK associated protein 1 like)
- Mir146 (microRNA 146)
- Rbm15 (RNA binding motif protein 15)
- Steap3 (STEAP family member 3)
- Nfkbia (nuclear factor of kappa light polypeptide gene enhancer in B cells inhibitor, alpha)
- Gata1 (GATA binding protein 1)
- Tnfrsf11a (tumor necrosis factor receptor superfamily, member 11a, NFKB activator)
- Diaph3 (diaphanous related formin 3)
- Rel (Rel proto-oncogene, NFKB subunit)
- Orai1 (ORAI calcium release-activated calcium modulator 1)
- Nfkb1 (nuclear factor of kappa light polypeptide gene enhancer in B cells 1, p105)
- Npm1 (nucleophosmin 1)
- Zc3h12c (zinc finger CCCH type containing 12C)
- Itgb3 (integrin beta 3)
- Lgmn (legumain)
- Arid4a (AT-rich interaction domain 4A)
- Nfkb2 (nuclear factor of kappa light polypeptide gene enhancer in B cells 2, p49/p100)
- Crebbp (CREB binding protein)
- Clec4d (C-type lectin domain family 4, member d)
- Erap1 (endoplasmic reticulum aminopeptidase 1)
- Tspan33 (tetraspanin 33)
- Cxcr2 (C-X-C motif chemokine receptor 2)
- Socs1 (suppressor of cytokine signaling 1)
- Sf3b1 (splicing factor 3b, subunit 1)
- Foxp3 (forkhead box P3)
- Sos1 (SOS Ras/Rac guanine nucleotide exchange factor 1)
- Ada (adenosine deaminase)
- Ppt2 (palmitoyl-protein thioesterase 2)
- Ikzf1 (IKAROS family zinc finger 1)
- Sell (selectin, lymphocyte)
- Dck (deoxycytidine kinase)
- Sipa1 (signal-induced proliferation associated gene 1)
- Slc48a1 (solute carrier family 48 (heme transporter), member 1)
- Rigi (RNA sensor RIG-I)
- Bin3 (bridging integrator 3)
- Fbxo7 (F-box protein 7)
- Diaph1 (diaphanous related formin 1)
- Gt(ROSA)26Sor (gene trap ROSA 26, Philippe Soriano)
- Unc93b1 (unc-93 homolog B1, TLR signaling regulator)
- Il10rb (interleukin 10 receptor, beta)
- Bcl2l1 (BCL2-like 1)
- Cbl (Cbl proto-oncogene)
- Lyn (Lyn proto-oncogene, Src family tyrosine kinase)
- Lztr1 (leucine-zipper-like transcriptional regulator, 1)
- Zfpm1 (zinc finger protein, multitype 1)
- Tmcc2 (transmembrane and coiled-coil domains 2)
- Chd2 (chromodomain helicase DNA binding protein 2)
- Eif2ak1 (eukaryotic translation initiation factor 2 alpha kinase 1)
- Inca1 (inhibitor of CDK, cyclin A1 interacting protein 1)
- Kras (Kras proto-oncogene, GTPase)
- Rbm38 (RNA binding motif protein 38)
- Sptb (spectrin beta, erythrocytic)
- Trp53 (transformation related protein 53)
- Ank1 (ankyrin 1, erythroid)
- Tpp2 (tripeptidyl peptidase II)
- Rarres1 (retinoic acid receptor responder (tazarotene induced) 1)
- Tet2 (tet methylcytosine dioxygenase 2)
- Spta1 (spectrin alpha, erythrocytic 1)
- Itpa (inosine triphosphatase (nucleoside triphosphate pyrophosphatase))
